# integral component of plasma membrane

Organism: Mus musculus
Source: miEAA, miRPathDB GO Cellular component mature

microRNAs (8):
- mmu-miR-669g
- mmu-miR-208a-3p
- mmu-miR-208b-3p
- mmu-miR-1b-3p
- mmu-miR-186-5p
- mmu-miR-1224-5p
- mmu-miR-1191b-3p
- mmu-miR-7650-3p
